Organism: Homo sapiens
Source: Enrichr library Enrichr Users Contributed Lists 2020
Set type: gene lists contributed by users
Resource: https://maayanlab.cloud/Enrichr

Genes (735):
ABCB1, ABCC2, ABCC3, ABCC4, ABLIM3, ACAN, ACAP2, ACE, ACE2, ACHE, ACO1, ACSL6, ACTN4, ADAM11, ADAMTS4, ADAMTS5, ADAMTSL1, ADARB2, ADCY1, ADCY5, ADCY8, ADCYAP1, ADCYAP1R1, ADH1A, ADH1B,
ADH1C, ADM, ADORA1, ADORA2A, ADORA3, ADRA1A, ADRA1D, ADRA2A, ADRA2C, ADRB1, ADRB2, AGER, AGTR2, AIF1, ALOX12, ALOX5, ANKK1, ANO1, ANXA1, ANXA2, ANXA2P2, ANXA5, AOC1, APLP2, APOD,
APOE, AQP1, AQP4, AR, ARG1, ARMC12, ARPC1B, ARRB2, ARVCF, ASIC1, ASIC2, ASIC3, ASTN1, ASTN2, ATF3, ATF7, ATL1, ATL3, ATP1A1, ATP1A2, ATP1B3, ATP2C2, ATXN1, AVPR1A, B2M,
BACE1, BAHCC1, BAMBI, BBS1, BBS4, BDKRB1, BDKRB2, BDNF, BHLHE22, BLOC1S6, BMP6, BPIFC, C1QB, C1QC, C3, C4A, C4B, C4B_2, C5AR1, CACNA1A, CACNA1B, CACNA1E, CACNA1G, CACNA1H, CACNA2D1,
CACNA2D2, CACNA2D3, CACNB2, CACNB3, CACNG2, CALB1, CALCA, CALCRL, CAMK2A, CAMK2D, CAMK2G, CAMK4, CARF, CASP1, CASP6, CASP9, CASZ1, CAT, CBS, CCKBR, CCL2, CCL21, CCL5, CCL7, CCND2,
CCR2, CCR5, CCR7, CD14, CD247, CD274, CD38, CD4, CD40, CD74, CDCA3, CDH12, CDH18, CDK5, CDK5R1, CHRFAM7A, CHRM1, CHRM2, CHRM3, CHRM4, CHRNA1, CHRNA3, CHRNA4, CHRNA5, CHRNA7,
CHRNB2, CHRNB4, CKMT1A, CKMT1B, CLIC5, CLOCK, CNGA3, CNR1, CNR2, COL5A1, COL9A1, COMT, CORO1A, COX7B2, CP, CRABP2, CRHBP, CRHR2, CRIP2, CRIP3, CSF2, CSF2RB, CSK, CTNNA3, CTSB,
CTSG, CTSH, CTSS, CX3CR1, CXCL10, CXCL13, CXCR3, CYBB, CYP19A1, CYP1A2, CYP2C18, CYP2C19, CYP2C9, CYP2D6, CYP2D7, DAB1, DAO, DBH, DICER1, DISC1, DLG2, DLG4, DMD, DNM1L, DPP4,
DPYSL4, DRD1, DRD2, DRD3, DTNBP1, DUSP6, EBF3, ECE2, EDN1, EDNRA, EDNRB, EFNB1, EFNB2, EGR1, ELAC2, ENPP1, ENPP2, EPHX2, EREG, ESR1, ESR2, ESRRB, EYA1, F2, F2R,
F2RL1, F2RL3, F5, FAAH, FABP3, FABP5, FABP5P3, FCGR3A, FCGR3B, FHL5, FKBP5, FMR1, FN1, FOS, FOSB, FOXN1, FRMPD4, FSHR, FSTL1, FYN, GABBR1, GABBR2, GABRA3, GABRA5, GABRB1,
GABRB3, GABRD, GABRG2, GABRQ, GABRR1, GAD2, GADD45A, GAL, GALR1, GALR2, GAP43, GAS7, GBP1, GBP2, GBP3, GCH1, GDF5, GFAP, GFRA1, GFRA2, GJA1, GLA, GLRA2, GLRA3, GNAO1,
GNAQ, GNAS, GNAZ, GNB3, GPD2, GPER1, GPR3, GPR55, GPR84, GRIA1, GRIA2, GRIA3, GRIK1, GRIN1, GRIN2A, GRIN2B, GRIN2D, GRIN3A, GRK5, GRK6, GRM2, GRM4, GRM5, GRM7, GRN,
GYG1, GZMM, HCN1, HCN2, HCRT, HCRTR1, HCRTR2, HDAC4, HDC, HINT1, HLA-DQB1, HLA-DQB2, HLA-DRA, HLA-DRB1, HLA-DRB3, HLA-DRB4, HLA-DRB5, HMOX2, HOXB4, HOXB8, HPSE2, HRH1, HRH2, HRH3, HTR1A,
HTR1B, HTR2A, HTR2C, HTR3A, HTR3B, IAPP, ICA1, ICAM1, IDO1, IFNG, IFNGR1, IFRD1, IGFBP3, IKBKE, IL10, IL10RB, IL13, IL16, IL17A, IL18, IL18R1, IL18RAP, IL1A, IL1B, IL1R1,
IL1R2, IL1RAP, IL1RN, IL33R, IL4, IL6, IL6ST, IL9, INSR, IRF8, ITPR1, KCNA1, KCNB2, KCNC2, KCND2, KCNIP3, KCNJ3, KCNJ5, KCNJ6, KCNJ9, KCNK10, KCNK18, KCNK2, KCNK3, KCNK5,
KCNK9, KCNN3, KCNQ2, KCNQ3, KCNS1, KCNT1, KIF1A, KIT, KLF11, KLF7, KSR2, L1CAM, LAMA4, LAMB3, LCN2, LEP, LEPR, LGALS1, LIFR, LMX1B, LPAR1, LPAR3, LPAR5, LRP1, LTA,
LUM, LXN, LYN, LYST, LYZ, MACC1, MAOA, MAOB, MAP2K1, MAP2K3, MAP3K8, MAPK1, MAPK10, MAPK14, MAPK3, MAPK8, MAPK9, MAPT, MC1R, MEF2D, MEFV, MGLL, MICOS10-NBL1, MIF, MME,
MMP17, MMP24, MMP9, MPDZ, MPPED2, MPV17, MRGPRE, MT1X, MT2A, MTDH, MTHFD1, MTHFR, MTR, MTRR, MYD88, MYT1L, NAV2, NBL1, NCALD, NCAM1, NDN, NEDD4L, NEFH, NEFL, NEFM,
NF1, NFE2L2, NFKB1, NFKBIA, NFKBIL1, NGF, NGFR, NLGN2, NMNAT1, NMU, NMUR2, NOS1, NOS2, NOS3, NOTCH3, NOX1, NOX4, NPB, NPEPPS, NPPC, NPSR1, NPTX1, NPY, NPY1R, NR2C2,
NR2F6, NR3C1, NRG1, NRIP1, NRN1, NRP1, NSD1, NSF, NSRP1, NT5E, NTF4, NTRK1, NTS, NTSR1, NTSR2, OPRD1, OPRK1, OPRL1, OPRM1, OSM, OXT, P2RX2, P2RX3, P2RX4, P2RX7,
P2RY1, P2RY12, P2RY2, PATL2, PCSK2, PCSK6, PDGFC, PDYN, PENK, PER1, PER2, PGR, PHACTR1, PHF20, PICK1, PIK3C2G, PIK3CG, PIP5K1A, PIP5K1C, PIRT, PJA2, PLCB1, PLCB3, PLCB4, PLCD4,
PLCE1, PLCL1, PLP1, PMP22, PNOC, POLE, POMC, PON1, POR, PPARA, PPP1R9B, PRDM12, PRDM16, PRKAA2, PRKAR1B, PRKCA, PRKCB, PRKCD, PRKCE, PRKCG, PRKG1, PRL, PRLHR, PRLR, PRNP,
PROK2, PROKR1, PRRX1, PRX, PTAFR, PTGDR, PTGDS, PTGER1, PTGER2, PTGER3, PTGER4, PTGES, PTGFR, PTGIR, PTGS1, PTGS2, PTH2, PTH2R, PTN, PTP4A1, PTPN5, PTPN6, PTPRD, PTPRO, PTPRZ1,
PTX3, RAB3A, RAB7A, RABGAP1L, RABGGTA, RAG1, RAG2, RAMP1, RASD2, REG3A, REG3G, RELN, RET, RGS12, RGS4, RGS9, RNF213, RSU1, RUNX1, RUNX2, S100A10, S100A4, S100B, S1PR1, S1PR2,
S1PR3, S1PR5, SCG2, SCN10A, SCN11A, SCN1A, SCN2B, SCN5A, SCN7A, SCN9A, SCNN1A, SERPINA3, SERPINA6, SESN2, SHC1, SHMT1, SIGMAR1, SLC11A2, SLC12A2, SLC12A5, SLC12A6, SLC15A2, SLC17A6, SLC17A7, SLC17A8,
SLC1A3, SLC24A3, SLC32A1, SLC35D2, SLC6A1, SLC6A2, SLC6A3, SLC6A4, SLC6A6, SMAD3, SNAP25, SOD2, SPARC, SPECC1L, SPON1, SPP1, SPRR1A, SPTLC1, SPTLC2, SRD5A1, SRR, SST, SSTR4, ST8SIA1, STARD13,
STAT6, STK39, STMN4, STOML3, STX1A, SUGCT, SUV39H2, SV2B, SVEP1, SYN2, SYN3, SYNE1, SYT16, TAAR1, TAAR2, TAC1, TAC4, TACR1, TAOK3, TF, TFRC, TG, TGFB1, TH, THBS4,
TIMP1, TIMP3, TIPIN, TLR2, TLR3, TLR4, TLR5, TLR9, TMEM165, TNF, TNFRSF11B, TNFRSF1A, TNFRSF1B, TPH1, TPH2, TRA, TRAC, TRPA1, TRPC1, TRPC4, TRPC7, TRPM2, TRPM3, TRPM6, TRPM8,
TRPV1, TRPV2, TRPV3, TRPV4, TSPAN8, TSPO, TTR, TUBA1C, TXNRD2, TYRP1, UCHL1, UCP2, UGT1A1, UGT1A6, UGT2B10, UGT2B11, UGT2B15, UGT2B17, UGT2B28, UGT2B4, UGT2B7, UTS2, VAMP1, VDR, VEGFA,
VEPH1, VGF, VIP, VSNL1, WNK1, YAP1, YWHAG, YY1, ZEB2, ZSCAN20

Set: Composite list of 824 Pain-related genes from 7 resources including Human Pain Genes Database, Pain Genes Database, and 3 publications
